Gene set: Signaling By Rho GTPases R-HSA-194315
Species: Homo sapiens
Database: Enrichr library Reactome 2022
Set type: genes taking part in a curated pathway
Resource: https://reactome.org/download-data

Genes (644):
RCC2, JAG1, ZW10, NUP160, SEH1L, PRAG1, ARHGAP20, VAV2, ARHGAP31, PMF1-BGLAP, CPNE8, H2BC15, VRK2, FARP2, KNL1, PAFAH1B1, NCKAP1L, DNMBP, ARHGAP45, CDC42EP4, CCT7, B9D2, SPC24, DVL2, EGR2,
DOCK6, PARD6A, BAIAP2, NCOA2, H3-3B, ARHGEF40, RAPGEF1, FAM169A, WIPF1, CCDC88A, KLC1, PKN3, SLITRK5, KIF5B, NIPSNAP2, NISCH, PRKCD, ARAP3, CDC42EP3, PCDH7, LCK, MSI2, GMIP, CAPZB, SH3RF1,
YWHAH, RRAS2, MPZ, TOR1AIP1, ARHGEF25, SOS1, DYNC1I2, ERBIN, NOXA1, AKAP13, RNF20, SPTAN1, XPO1, RNASE1, GRB2, CENPQ, H3C7, FAM13A, YWHAQ, BUB1B, MYO6, KCTD13, NCKIPSD, TWF1, DOCK9,
LMAN1, WWP2, KTN1, VANGL1, YWHAB, PLEKHG1, DOCK2, ARHGEF2, PIK3R4, SRF, PTPN13, REXO2, MYH14, SNAP23, SGO1, MRTFA, H2AC6, ARHGAP21, PPP1R14A, TXNL1, TIAM2, H2BC11, H2BC3, LAMTOR1, PFN2,
ARHGAP33, PPP1R12A, SPATA13, S100A9, ARL13B, KDM4C, ARPC2, ARHGEF7, ARPC1B, HOMER2, ARHGAP27, KIF18A, NCK2, CDC20, PLEKHG4, H2AB1, RHPN1, ARHGEF3, CENPP, DLG5, ARHGEF39, HMOX2, PARD6B, ACTR3, ARHGAP11B,
AKAP12, BRK1, DYNC1H1, DEF6, NUP133, BAIAP2L1, DEPDC1B, CENPS-CORT, DIAPH3, GOLGA3, EVL, MTMR1, MOSPD2, CDC42BPA, BLTP3B, NGEF, CDC42EP2, H2BC21, UBXN11, EPSTI1, POTEF, CENPE, TRA2B, NUF2, RHOU,
PPP2R1A, ITSN2, H2BC12L, H2BC26, MAD2L1, ARHGAP11A, ABI1, WASF1, ARHGEF5, KALRN, SAMM50, ARHGAP35, RBMX, NCF1, GOPC, ABR, ARHGAP17, TAX1BP3, BASP1, ARHGEF1, MAPRE1, NOX1, STBD1, DYNC1I1, ARHGAP29,
FNBP1, GNA13, MAPK1, LIMK1, DDX4, SLC4A7, AAAS, HSP90AB1, RHOG, ACTR2, HNRNPC, SPC25, MTR, TMEM87A, ARHGEF28, DOCK7, CYFIP2, ARHGEF16, DIAPH2, CUL3, ARHGAP15, ARHGAP22, MPP7, STMN2, TIAM1,
CFTR, YWHAE, PFN1, RHOBTB2, DHDDS, RND3, PPP1R12B, HSP90AA1, NCK1, VIM, STX5, C1QBP, ARFGAP2, ZWILCH, SKA2, MTX1, RBM15, COPS2, CENPM, NOXO1, GIT1, FRS2, ARPC3, PLXNA1, NDC80,
FAM13B, CCT6A, GPS1, ARAP2, PKN1, ZAP70, TAGAP, CLASP1, ARHGDIA, CKAP5, PRKCA, CKAP4, PLEKHG4B, ABI2, RAC2, SEMA4F, ESYT1, NUP98, AMIGO2, H2AC20, SKA1, CENPU, H2BC1, ACTN1, PPP2R5B,
H4C15, CLIP1, TJP2, PLK1, HSPE1, VAV3, PPP2R5E, ANKRD26, COPS4, ARHGAP24, PPP1CC, CENPA, FRS3, SCAI, PLXNB1, RHOA, DYNLL2, UACA, STIP1, NUP43, DDX39B, ANLN, CENPH, SACK1B, DST,
NHS, RASGRF2, PEAK1, MEN1, CALM1, USP9X, TAOK1, DBT, PDZD2, BUB3, MAPK11, STEAP3, CDC42EP1, TMPO, SYDE1, ARHGEF15, MYL12B, WASL, VAV1, WIPF2, FILIP1, EPHA2, PHIP, KLK2, SCRIB,
TPM3, SRRM1, ROCK2, RHOBTB1, PRKCZ, ARHGEF18, ARHGAP10, OBSCN, NDUFA5, LMNB1, IQGAP2, DSG2, ACBD5, ITGB1, FZR1, BUB1, MCAM, OSBPL11, CDC42BPB, RHOF, KLKB1, CDC42SE2, PRKCSH, STARD13, PLEKHG2,
STK38, MYL9, PPP2R5A, OPHN1, DSG1, VPS72, ITGB3BP, CENPI, CDC42EP5, SHKBP1, ACTG1, FMNL3, CDC42, DSN1, RHOD, KLC4, GRB7, FAM135A, DBN1, PLXND1, DIAPH1, FGD1, PKN2, PTK2, ANKLE2,
PPP1CB, PIK3C3, MAPK3, CTNNB1, KNTC1, ARPC5, REPS1, FLNA, PIK3R3, GFOD1, MAD1L1, FAF2, RACGAP1, H3C13, DYNC1LI1, RAB7A, PGRMC2, SOS2, S100A8, NCF2, PLEKHG6, ARHGAP44, WHAMM, YKT6, SWAP70,
LIMK2, ARHGEF19, ARHGAP25, NDEL1, CTTN, NUDC, ELMO2, SH3PXD2A, CAVIN1, RND1, OCRL, TUBA1B, ARHGEF4, ARHGAP23, STK10, LEMD3, MACO1, EMD, CENPL, DOCK5, POTEE, TNFAIP1, CYFIP1, WDR11, KLC3,
PDE5A, PICALM, FMNL1, RPS27, CPSF7, FAM91A1, SEC13, DLC1, NDE1, ARFGAP3, RHOB, PKP4, MYH11, ARHGEF26, WDR81, RANBP2, AHCTF1, KCTD3, PPP2R5D, FARP1, CEP97, SH3BP1, ARHGEF12, KIF14, TPM4,
TRIO, INCENP, NUP85, KIDINS220, SENP1, RHOH, H2AC7, PIK3R2, FGD5, PIK3R1, MYL6, ARAP1, MYO9B, H2AC19, PDPK1, PLD2, H2AC4, H2AX, RALGAPA1, NF2, PRPF38B, STAM, GJA1, ARHGAP8, KIF2C,
CENPO, DOCK1, EMC3, SLC1A5, PPP2R5C, RBBP6, HGS, RHOQ, CKB, SPTBN1, CENPK, CCDC187, PTK2B, MYH10, KANSL1, PPP2CB, CENPT, ARHGEF6, CSK, KIF2A, ROPN1, DVL3, SRC, STARD8, SRGAP1,
ALDH3A2, TFRC, CTNNA1, SPDL1, EFHD2, MIS12, SRGAP2, GARRE1, PREX2, WIPF3, ECT2, ARHGAP12, ARHGAP6, YWHAZ, H2AZ2, NDUFS3, IQGAP1, RHPN2, CDCA8, SHMT2, ARHGAP30, RHOC, RANGAP1, PAK4, GOLGA8R,
CCT2, CYBA, SLITRK3, PRC1, VANGL2, ARPC1A, DOCK11, VAMP3, MYLK, RASAL2, CYBB, PLEKHG5, LLGL1, H2BC5, WDR91, AREG, ARHGAP28, BCAP31, NCF4, MAPK14, ABL2, MCF2L, SOWAHC, BIRC5, MUC13,
NUP107, ZNF512B, H2BC14, DAAM1, ARPC4-TTLL3, TAOK3, AURKB, H2AC14, KIF2B, ARHGAP18, WDR6, BAIAP2L2, MYO9A, FLOT2, ALS2, CDKN1B, ARHGAP9, WASF3, HINT2, BTK, H2BC13, ARHGAP32, WAS, NUP37, CLTC,
LIN7B, TEX2, KIF5A, ARHGEF10L, H2BC4, H2AZ1, FLOT1, CLASP2, IQGAP3, CENPN, DSPP, PIK3CA, RHOV, H2BC12, ARHGEF9, ARHGAP5, CDC25C, ARHGDIG, MAP3K11, ABL1, ARHGAP4, NSFL1C, TMOD3, SGO2, ERCC6L,
PLEKHG3, H2BC17, KDM1A, MYH9, WASF2, DDRGK1, VAPB, DYNLL1, SYDE2, SLK, ITSN1, IL32, CDC37, ARHGEF10, FERMT2, RTKN, RND2, MCF2, H2AJ, ARHGEF11, GIT2, TMEM59, DOCK3, CENPF, NCKAP1,
FNBP1L, ARHGAP40, LBR, VCP, ARHGAP26, CCP110, ZWINT, PREX1, RHOJ, ARHGEF17, ARHGAP1, ACTC1, STAM2, NCOA3, ARMCX3, LRRC1, ATP6AP1, ANKFY1, ARHGAP42, SCFD1, DOCK8, YWHAG, ADD3, DOCK10, STOM,
PPP2R1B, ARHGAP39, FGD4, H2BC9, JUP, ABCD3, PPP2CA, ARHGDIB, PRKCB, BUB1B-PAK6, CAV1, TRIP10, VMA22, FMNL2, LETM1, DYNC1LI2, DOCK4, ROCK1, NOX3
